Organism: Homo sapiens
Source: Harmonizome dataset Pathway Commons Protein-Protein Interactions
Set type: interacting protein
Association: protein-protein associations from low-throughput or high-throughput protein-protein interaction data
Measurement: association by data aggregation

Genes (634):
IPO8, ALDH18A1, IGHA1, H2BC18, ZNF670, RNGTT, TRRAP, IGLC1, FBXW8, ZBED4, SKP1, ZNF8, IPO7, RPL23, UBR5, ACP2, MTA2, UBE2I, ZNF283, H2BC13, DAAM1, NUP133, IDH2, KPNA6, HACL2,
CHD3, CBX3, IPO9, TUBA1C, NUP43, MED31, EIF3E, SSR4, POLR2D, EMSY, PSMC4, MED10, NSL1, RCC1, ZNF649, H2AC12, MED29, H4C6, CDK19, SUZ12, ACLY, DDX50, TIMM50, NDUFA8, MIER3,
SMARCA4, MIS12, BICD2, IGLC6, ZNF274, ATP2A2, BCL11A, MED21, ZNF620, NUP85, ZNF585A, CHD4, KEAP1, H2BC9, BCR, DPM1, XRCC6, GTF3C3, NUP205, POLR2F, CCT6A, GATAD2B, ZNF689, HNRNPH3, ACADM,
TUBA4A, EIF4ENIF1, PPP6C, PRR14, TPR, EIF4A1, ASS1, SEC61A1, BRMS1, CKB, MED13, IGF2BP1, H2AC13, XRCC5, PFDN5, AFF4, CHAF1A, POLR2B, TCP1, MCM7, YWHAB, CDK1, AAAS, H2AC19, LRP2,
IKZF2, MED15, RPAP2, OAT, AURKB, DAXX, POLR2G, H2BC12, ABCB7, ANXA1, LYZ, NEK9, IQGAP3, PPP1CA, IKZF1, UBE3C, POLR2C, CEPT1, MAU2, RFC2, MED30, MSH6, SQSTM1, RPL26, LUZP2,
KPNA1, NUP210, MED27, PWWP2A, DSN1, SOX2, ZNF280D, HELLS, POLE, PSMA3, RCOR1, SUDS3, PSMA7, CAND1, ING2, DMBT1, NUP153, UBR2, MIDEAS, NUP160, DEFA4, CCT4, ZNF625, CSNK2B, MYO9B,
ZNF747, ZNF688, DNTTIP1, H2AC6, S100A8, EHMT2, BEND3, GAPDH, MED18, TRERF1, MIER1, GCN1, LONP1, H2AJ, PSMB3, ZNF324B, ARRB2, NDUFA5, HUWE1, FLG, TMPO, MYH11, TTC27, SIN3B, GTF3C4,
RAC1, PPP2CA, AICDA, H2AC7, EIF3I, RAN, MED25, RCOR3, WDR77, RBBP7, GPN3, PLK1, ASPRV1, IGHM, ERCC4, GTF3C2, PCBP1, H2AC20, MAX, MTA1, TRMT61A, MTA3, SLC25A11, HSF1, FMN1,
PTPN14, RPL17, MIER2, RFC3, NUSAP1, ZNF217, EIF5B, SLX4, PRKCI, SENP7, RECQL, ZNF609, P4HB, TUBB, ZNF483, CDK8, ZNF264, PSMB1, ISG15, CSE1L, MED1, TGM2, ADNP, XPOT, HNRNPH1,
PSMD2, CDCA8, ADH5, DIMT1, SLC25A12, CHTF18, MAGED1, PPT1, CRYZ, POLD1, NUP50, MAPKAP1, IRS4, ERCC3, AHDC1, ZNF569, ZNF773, SMN2, ARL1, DNAJB6, ACOT8, DNAJA2, HSPH1, PLOD3, H1-1,
SMC4, CCDC148, HASPIN, POGZ, KDM5A, XPO1, MED24, NOP56, RLF, NUCLEOLIN, NEFH, ELP1, SMG6, NIPBL, NUP155, PPP2R5A, GTF2I, NLN, MRPS34, PPP2CB, MYO1C, HMG20A, ALDH1B1, LRIF1, EEF1G,
HIGD1A, AASS, H2AC25, ZNF592, ZMYM3, MED8, TUT4, VBP1, MOGS, SLC25A13, RAF1, NUP62, CCT3, PRKACA, MMS19, RERE, H2BC5, LIN28A, UBE2O, ZNF121, AHCYL1, IGLC2, RPL26L1, PGAM5, ZNF568,
CDSN, PSMA4, CHAMP1, SUMO1, HSPA1L, SIRT7, PSMA1, MKI67, H2BC7, RANGAP1, PSMB5, MSH2, HP, H3-4, MED26, MED4, ZNF764, BRMS1L, PFDN2, PSMC2, PARD3, DCAF1, ZNF829, RB1, ACTL6A,
ZNF324, HDAC2, NARF, EFTUD2, SERPINB5, GATAD2A, POLR2E, H2AC4, YWHAE, NUP93, ZMYM2, XRN1, EXO1, HNRNPA0, HMG20B, ZNF521, MED11, SHOC2, ATP5F1C, CDYL, MARS1, PFN1, SAP30L, TRMT1L, EP400,
HDAC1, RANBP2, SQOR, RPN1, ZFP82, YWHAG, RREB1, ELAVL1, STAT2, KRT4, BCL11B, KPNB1, ERCC1, H1-6, IGF2BP2, PSMA5, IPO4, SLC25A1, NUP98, DDX20, ZNF460, POTEE, PSMB4, BCL7A, LRPPRC,
NUP188, DCD, DDX52, HSPA4L, MED16, CCT2, FBXW7, PSMD3, NUP37, H2AZ2, SUV39H2, IQGAP2, HNRNPH2, MED12, SLX4IP, MBD2, ZNF687, DYNC1H1, SNRNP200, CBX5, ZNF566, FUS, CHAF1B, ESD, ARID5B,
GATAD1, TIMM44, ZNF552, SSH1, TOP1, IGHG2, SARS1, PSMC1, RFC5, ETFA, KPNA2, ZFP1, NONO, MKLN1, MED23, NUP58, RBBP4, SCAI, YWHAQ, CSNK2A1, HSPBP1, APP, MYO5C, LTF, ARF4,
CBX1, GCDH, CCN1, ZNF302, XPO5, NUP42, AHCYL2, H2AC14, KANSL3, ATG7, BBX, HDIP1, PSMC6, MED9, TUBG1, ZBTB2, BARD1, KIFC1, CCT8, CTCF, HNRNPF, AGL, ZNF462, NCAPD3, ZNF724,
PFDN6, H2BC3, SEH1L, C2orf69, HSF2, SAP30, POLR2A, NME2, SIN3A, BAG3, PELO, PHF21A, NUP54, TTN, MED7, MRPS22, CTBP1, PRPF6, FABP5, KDM1A, POLR2H, MAP7D3, IDH3B, TF, FBL,
PTGES2, TOP2A, RPP30, RPN2, IPO13, COPG2, TUBGCP2, DEFA3, AKAP8L, CALML3, P3H1, ADNP2, ZYX, ZNF516, MED17, NDUFS2, MPO, HSPD1, P4HA1, CHD5, RUVBL2, CTSG, F7, CUL4B, POLR2J,
CDKN1B, ELL2, NDUFS1, HNRNPM, FANCD2, SPTLC1, RCOR2, ARHGEF2, AKAP8, ZNF227, PHF12, ZNF195, ALB, CALML5, INCENP, GSE1, RPL5, COPG1, IGKV1-5, SMC2, MED22, TGM3, PMF1, HNRNPA2B1, MED20,
ATP1A1, SERPINB4, DSC1, H2BC14, MYC, SMARCA5, SUCLG1, TNRC18, UBC, NUP88, FAT1, ATE1, ARID4B, PSMA2, CUL3, ZNF518A, DEFA1, ZNF281, MED19, SAP130, PPP2R3A, STAT1, ZMYND8, RAE1, ATP5MF,
POM121, IDH3A, YWHAZ, MRTO4, MED6, RNH1, HNRNPK, RANBP1, NOP2, PRKDC, DDX3X, IRAK1, RECQL5, HSPA5, CCT5, GANAB, SLIT2, WDR5, MED14, MED13L, ZNF16, ARID4A, IDH3G, PSMC3, SMARCC1,
H3-3A, KPNA3, EHMT1, PSME4, ZNF827, ING1, NDUFS3, PRTN3, PIP, SUV39H1, TP53, ZNF512B, DHX15, MBD3, TBL1XR1, LMNA, NINL, CDK2AP1, GTF3C1, SERPINA1, PSMD4, RSL1D1, INTS1, HNRNPAB, SINHCAF,
NXF1, ZNF45, TRIM28, WIZ, ZNF585B, RANBP9, PPP2R5E, MED28, H2BC15, NACC1, RUVBL1, IGHG1, MYO9A, ELANE, U2SURP, NHS, C1QBP, NUP214, DNAJA3, NUP107, RGPD6, HSPB1, MYBBP1A, IGKC, NUP35,
SUMO3, SGO1, POLR2L, DDX1, DTNA, HADHB, POLR2I, SMARCA2, MSH3

Gene set: KPNA4
karyopherin alpha 4 (importin alpha 3). The nuclear import of karyophilic proteins is directed by short amino acid sequences termed nuclear localization signals (NLSs). Karyopherins, or importins, are cytoplasmic proteins that recognize NLSs and dock NLS-containing proteins to the nuclear pore complex. The protein encoded by this gene shares the sequence similarity with Xenopus importin-alpha and Saccharomyces cerevisiae Srp1. This protein is found to interact with the NLSs of DNA helicase Q1 and SV40 T antigen. [provided by RefSeq, Jul 2008] (NCBI Entrez Gene Database, 3840)
Link: http://www.ncbi.nlm.nih.gov/gene/3840
